Organism: Rattus norvegicus
Source: Gene Ontology annotations
Aspect: molecular function
Further genes annotated only to more specific terms: 1016
Evidence codes: IBA biological aspect of ancestor; IDA direct assay; IEA electronic annotation; IMP mutant phenotype; IPI physical interaction; ISO sequence orthology; ISS sequence or structural similarity; TAS traceable author statement

Genes annotated directly (91):
- Pfn1 (profilin 1): enables, IDA PMID:10966486
- Itgav (integrin subunit alpha V): enables, IPI with Casr PMID:21969374
- Htr1a: enables, IPI with Fgfr1 PMID:25485703
- Egfr: enables, IPI with Ms4a1 PMID:21349584
- Grin2b: enables, IPI with Drd2 PMID:17145509
- Ren (renin): enables, IPI with Atp6ap2 PMID:21321306; IEA; ISO
- Nrg1 (neuregulin 1): enables, IEA; IBA; ISO
- Nrg2 (neuregulin 2): enables, IEA; IBA
- S100b (S100 calcium binding protein B): enables, IPI with Drd2 PMID:18445708
- Tg (thyroglobulin): enables, IDA PMID:10403180
- Htt (huntingtin): enables, IPI with Itpr1 PMID:12873381
- Homer1 (homer scaffold protein 1): enables, IDA PMID:9069287
- Dvl3 (dishevelled segment polarity protein 3): enables, IPI with Drd2 PMID:17472703; ISO
- F7 (coagulation factor VII): enables, IPI with F3 PMID:18315926
- Hap1 (huntingtin-associated protein 1): enables, IPI with Itpr1 PMID:12873381; IBA
- Pou2f1 (POU class 2 homeobox 1): enables, IPI with RGD:736929 PMID:10383413
- P2rx4: enables, IPI with P2rx7 PMID:17785580
- Capn3 (calpain 3): enables, IPI with UniProtKB:E9PZQ0 PMID:18676612
- Itgb1 (integrin subunit beta 1): enables, IPI with Gfra1 PMID:18465789; IPI with Casr PMID:21969374
- Rchy1 (ring finger and CHY zinc finger domain containing 1): enables, IPI with Srprb PMID:18344599
- Lep (leptin): enables, IPI with Lrp2 PMID:15131016
- Prkce (protein kinase C, epsilon): enables, IPI with Casr PMID:20383739
- Slc39a1 (solute carrier family 39 member 1): enables, IPI with Drd2 PMID:18346199
- Arrb1 (arrestin, beta 1): enables, IPI with RGD:730975 PMID:23604254
- Tenm2 (teneurin transmembrane protein 2): enables, IDA PMID:21724987; IBA; ISO
- Kcna5 (potassium voltage-gated channel subfamily A member 5): enables, IPI with Htr2a PMID:16527989
- Smarcd1 (SWI/SNF related BAF chromatin remodeling complex subunit D1): enables, IPI with Rora PMID:24615205
- Six3 (SIX homeobox 3): enables, IMP PMID:12493766
- Myd88 (MYD88, innate immune signal transduction adaptor): enables, IPI with Tlr4 PMID:14962484
- Fga (fibrinogen alpha chain): contributes to, ISO | enables, IEA
- Pdgfb (platelet derived growth factor subunit B): enables, IMP (occurs in cell surface) PMID:16014047
- Vip (vasoactive intestinal peptide): enables, IDA PMID:1314625
- Adcy6 (adenylate cyclase 6): enables, IPI with Chrna7 PMID:12748066
- P2rx7: enables, IPI with P2rx4 PMID:17785580
- Itgb8 (integrin subunit beta 8): enables, IPI with Casr PMID:21969374
- Nucleolin (nucleolin multifunctional protein): enables, IDA PMID:18523588
- Kcnj10 (potassium inwardly-rectifying channel, subfamily J, member 10): enables, IPI with Casr PMID:21084311
- Mpp4 (MAGUK p55 scaffold protein 4): enables, IPI with Gria2 PMID:10558890
- Srpx2 (sushi-repeat-containing protein, X-linked 2): enables, ISS; IBA; IEA; ISO
- Syne1 (spectrin repeat containing nuclear envelope protein 1): enables, IPI with Ryr2 PMID:15652351
- Fgb (fibrinogen beta chain): contributes to, IEA; ISO | enables, IEA
- Cd4 (Cd4 molecule): enables, IPI with UniProtKB:P35329 PMID:12115612; IBA
- Gas6 (growth arrest specific 6): enables, ISS; IEA; ISO
- Mag (myelin-associated glycoprotein): enables, IPI with Lrp1 PMID:23132925
- Npvf (neuropeptide VF precursor): enables, IDA PMID:11481330; IBA
- Nrg3 (neuregulin 3): enables, IEA; IBA
- Dlg4 (discs large MAGUK scaffold protein 4): enables, IPI with RGD:733796 PMID:25424568; IPI with Grik2 PMID:9808460
- Nefm (neurofilament medium chain): enables, IPI with Drd1 PMID:12122054
- Src (SRC proto-oncogene, non-receptor tyrosine kinase): enables, IPI with Grin2a PMID:11478920; IBA; ISO
- Grin1: enables, IPI with Drd1 PMID:12408866; IEA; ISO
- Itga1 (integrin subunit alpha 1): enables, IPI with Casr PMID:21969374
- Itgb5 (integrin subunit beta 5): enables, IPI with Casr PMID:21969374
- Ufd1 (ubiquitin recognition factor in ER associated degradation 1): enables, IPI with Itpr1 PMID:16103111
- Mecr (mitochondrial trans-2-enoyl-CoA reductase): enables, IDA PMID:9795230
- Nsg1 (neuronal vesicle trafficking associated 1): enables, IPI with Gria2 PMID:16037816; IBA
- Ano1 (anoctamin 1): enables, IPI with Itpr1 PMID:23982204
- Prkca (protein kinase C, alpha): enables, IPI with Lrp1 PMID:15272003
- Shc3 (SHC adaptor protein 3): enables, TAS PMID:12882334
- Grip1: enables, IPI with Gria2 PMID:16037816
- Epb41l1 (erythrocyte membrane protein band 4.1-like 1): enables, IPI with Itpr1 PMID:12873381
- Il6 (interleukin 6): enables, IDA PMID:1620288
- Drd1: enables, IPI with Grin1 PMID:12408866; IPI with Grin2a PMID:12408866
- Gdf5 (growth differentiation factor 5): enables, IMP PMID:15906156
- Hrgl1 (histidine-rich glycoprotein like 1): enables, ISS (has input heparan sulfate; occurs in endothelial cell); ISO
- Pik3r1 (phosphoinositide-3-kinase regulatory subunit 1): enables, IPI with Tlr4 PMID:14962484
- Slc6a3 (solute carrier family 6 member 3): enables, IPI with Drd2 PMID:18256931
- Tigit (T cell immunoreceptor with Ig and ITIM domains): enables, IEA; IBA; ISO
- Lyn (LYN proto-oncogene, Src family tyrosine kinase): enables, IPI with Fcer1g PMID:11591756; IPI with Klrg1 PMID:11714805; IPI with Ms4a2 PMID:16177098; IPI with Thy1 PMID:8870703; 1 more
- Cd86 (CD86 molecule): enables, IPI with RGD:735932 PMID:17289805; IPI with RGD:737465 PMID:17289805
- Cadm1 (cell adhesion molecule 1): enables, ISS; IBA; ISO
- Pebp1 (phosphatidylethanolamine binding protein 1): enables, IDA PMID:10622376
- Idua (alpha-L-iduronidase): enables, IMP PMID:6138357
- Stx1b (syntaxin 1B): enables, IPI with Itpr1 PMID:21424589; IPI with Itpr3 PMID:21424589; ISO
- Trak2 (trafficking kinesin protein 2): enables, IPI with Gabrb2 PMID:12034717
- Fgfr1: enables, IPI with Htr1a PMID:25485703
- Fyn (FYN proto-oncogene, Src family tyrosine kinase): enables, IPI with Cd2 PMID:1280324; IBA
- Ar: enables, IPI with UniProtKB:P51843 PMID:11875111; ISO
- Nppa (natriuretic peptide A): enables, IDA PMID:11751587; IEA; ISO
- Hspa8 (heat shock protein family A (Hsp70) member 8): enables, IPI with Tfrc PMID:11133993
- Pla2g1b (phospholipase A2 group IB): enables, IDA PMID:1918029; IBA; IEA; ISO
- Spon2 (spondin 2): enables, IDA PMID:10409509
- Apoe (apolipoprotein E): enables, IPI with UniProtKB:Q9QYP1 PMID:17889837; ISO
- Gnao1 (G protein subunit alpha o1): enables, IPI with Adgrl1 PMID:9261169
- Grin2a: enables, IPI with Drd1 PMID:12408866
- Gip (gastric inhibitory polypeptide): enables, IMP PMID:8958204
- Gphn (gephyrin): enables, IPI with RGD:10657 PMID:14976213
- Reg1a (regenerating family member 1 alpha): enables, IPI with Extl3 PMID:10753861
- Drd2: enables, IPI with Grin2b PMID:17145509
- Hrg (histidine-rich glycoprotein): enables, ISS (has input heparan sulfate; occurs in endothelial cell); ISO
- Thpol1 (thrombopoietin like 1): enables, IDA PMID:10233424; IBA
- Axin1 (axin 1): enables, IPI with UniProtKB:O75581 PMID:16890161

Genes annotated directly: enables, IEA; ISO (68):
- Abca1 (ATP binding cassette subfamily A member 1)
- Abca12 (ATP binding cassette subfamily A member 12)
- Amh (anti-Mullerian hormone)
- Amn (amnion associated transmembrane protein)
- Artn (artemin)
- Bank1 (B-cell scaffold protein with ankyrin repeats 1)
- Bbs1 (Bardet-Biedl syndrome 1)
- Bok (BCL2 family apoptosis regulator BOK)
- C1ql1 (complement C1q like 1)
- Cd160 (CD160 molecule)
- Cd2 (Cd2 molecule)
- Cdh5 (cadherin 5)
- Cfl1 (cofilin 1)
- Ddx54 (DEAD-box helicase 54)
- Dmtn (dematin actin binding protein)
- Dnajb11 (DnaJ heat shock protein family (Hsp40) member B11)
- Eda (ectodysplasin-A)
- Edn1 (endothelin 1)
- Ephb2
- Erbin (erbb2 interacting protein)
- Fgg (fibrinogen gamma chain)
- Fzd8
- Gba1 (glucosylceramidase beta 1)
- Glmn (glomulin, FKBP associated protein)
- Hcst (hematopoietic cell signal transducer)
- Iapp (islet amyloid polypeptide)
- Ifnl1 (interferon, lambda 1)
- Il17rc
- Il27 (interleukin 27)
- Inha (inhibin subunit alpha)
- Inhba (inhibin subunit beta A)
- Izumo1 (izumo sperm-oocyte fusion 1)
- Izumo1r
- Jak2 (Janus kinase 2)
- Lrig2 (leucine-rich repeats and immunoglobulin-like domains 2)
- Lrp6
- Lrrc4b (leucine rich repeat containing 4B)
- Mchr1
- Mstn (myostatin)
- Nck1 (NCK adaptor protein 1)
- Nppc (natriuretic peptide C)
- Nrip1
- Ntn3 (netrin 3)
- Panx1 (Pannexin 1)
- Pex14 (peroxisomal biogenesis factor 14)
- Psmc5 (proteasome 26S subunit, ATPase 5)
- Rab8b (RAB8B, member RAS oncogene family)
- Rara
- Rarres2
- Rasa1 (RAS p21 protein activator 1)
- Rgma (repulsive guidance molecule BMP co-receptor a)
- Ripk2 (receptor-interacting serine-threonine kinase 2)
- Rspo3 (R-spondin 3)
- Sema3g (semaphorin 3G)
- Sema4d (semaphorin 4D)
- Smarcd3 (SWI/SNF related BAF chromatin remodeling complex subunit D3)
- Stat3 (signal transducer and activator of transcription 3)
- Strap
- Tlr6
- Tnfsf14 (TNF superfamily member 14)
- Tspan9 (tetraspanin 9)
- Wipi1 (WD repeat domain, phosphoinositide interacting 1)
- Wnt1 (Wnt family member 1)
- Wnt3a (Wnt family member 3A)
- Wnt5a (Wnt family member 5A)
- Wnt5b (Wnt family member 5B)
- Wnt7a (Wnt family member 7A)
- Wnt9b (Wnt family member 9B)

Genes annotated directly: enables, IBA; IEA; ISO (7):
- Angptl1 (angiopoietin-like 1)
- Ankrd13c (ankyrin repeat domain 13C)
- App (amyloid beta precursor protein)
- Crtam (cytotoxic and regulatory T cell molecule)
- Ostn (osteocrin)
- Rspo1 (R-spondin 1)
- Tyrobp

Genes annotated directly: enables, ISO (95):
- Lrp1
- Hjv (hemojuvelin BMP co-receptor)
- Skint2 (selection and upkeep of intraepithelial T cells 2)
- Nppb (natriuretic peptide B)
- Amacr (alpha-methylacyl-CoA racemase)
- Cxadr (CXADR cell adhesion molecule)
- Clcf1 (cardiotrophin-like cytokine factor 1)
- Ctnnd1 (catenin delta 1)
- Ptpa (protein phosphatase 2 phosphatase activator)
- Traf3ip2 (Traf3 interacting protein 2)
- Lgals5 (galectin 5)
- Ctnnb1 (catenin beta 1)
- Lcn1 (lipocalin 1)
- Scp2 (sterol carrier protein 2)
- Gla (galactosidase, alpha)
- Hspa1a (heat shock protein family A (Hsp70) member 1A)
- Ptprd
- Gpr39
- F2r
- Cnpy4
- Prdx5 (peroxiredoxin 5)
- Caprin2 (caprin family member 2)
- Pgr
- Cav1 (caveolin 1)
- A2m (alpha-2-macroglobulin)
- Arrb2 (arrestin, beta 2)
- Plaur
- Mtss1 (MTSS I-BAR domain containing 1)
- Tlr4
- Bag6 (BAG cochaperone 6)
- C1qtnf2 (C1q and TNF related 2)
- Rnd1 (Rho family GTPase 1)
- Myo1c (myosin 1C)
- Clu (clusterin)
- Rspo2 (R-spondin 2)
- Serpine1 (serpin family E member 1)
- Cripto (cripto, EGF-CFC family member)
- Erbb2
- Msn (moesin)
- Gsk3a (glycogen synthase kinase 3 alpha)
- Fn1 (fibronectin 1)
- RT1-M3-1 (RT1 class Ib, locus M3, gene 1)
- Apoa1 (apolipoprotein A1)
- Gabrb3
- Ncoa2
- Plat (plasminogen activator, tissue type)
- Pdgfrb
- Prtn3 (proteinase 3)
- Hamp (hepcidin antimicrobial peptide)
- Scyl2 (SCY1 like pseudokinase 2)
- Tgfbr1
- RT1-CE16 (RT1 class I, locus CE16)
- F2 (coagulation factor II, thrombin)
- Ensa (endosulfine alpha)
- Hnf4a (hepatocyte nuclear factor 4, alpha)
- Trpc1
- Kng1 (kininogen 1)
- Ptprc
- Pla2g5 (phospholipase A2, group V)
- Efnb2 (ephrin B2)
- Lif (LIF, interleukin 6 family cytokine)
- Calca (calcitonin-related polypeptide alpha)
- Gja1 (gap junction protein, alpha 1)
- Pomc (proopiomelanocortin)
- Csnk2b (casein kinase 2 beta)
- Arpp19 (cAMP-regulated phosphoprotein 19)
- Serpine2 (serpin family E member 2)
- Vegfa (vascular endothelial growth factor A)
- Lbp (lipopolysaccharide binding protein)
- Tnfsf9 (TNF superfamily member 9)
- Gipc1 (GIPC PDZ domain containing family, member 1)
- Ang (angiogenin)
- Adipoq (adiponectin, C1Q and collagen domain containing)
- Lpl (lipoprotein lipase)
- Lgi1 (leucine-rich, glioma inactivated 1)
- Il17ra
- Zdhhc17 (zDHHC palmitoyltransferase 17)
- Fkbp1b (FKBP prolyl isomerase 1B)
- Rln1 (relaxin 1)
- Map7 (microtubule-associated protein 7)
- Angpt1 (angiopoietin 1)
- Tac4 (tachykinin precursor 4)
- Il1rapl1
- Syk (spleen associated tyrosine kinase)
- Adcyap1 (adenylate cyclase activating polypeptide 1)
- Leprot
- Hspa1b (heat shock protein family A (Hsp70) member 1B)
- Cntfr
- Apoa2 (apolipoprotein A2)
- Hfe (homeostatic iron regulator)
- Sstr3
- Pecr (peroxisomal trans-2-enoyl-CoA reductase)
- Mbl2 (mannose binding lectin 2)
- Nol3 (nucleolar protein 3)
- Fzd1

Genes annotated directly: enables, IEA (43):
- Wnt11 (Wnt family member 11)
- Wnt9a (Wnt family member 9A)
- Wnt10a (Wnt family member 10A)
- Dnm3 (dynamin 3)
- Wnt6 (Wnt family member 6)
- Ngf (nerve growth factor)
- Wnt16 (Wnt family member 16)
- Dnaja3 (DnaJ heat shock protein family (Hsp40) member A3)
- Ifnl3 (interferon, lambda 3)
- Lama4 (laminin subunit alpha 4)
- Asip
- Wnt2b (Wnt family member 2B)
- Flt3lg
- Wnt8a (Wnt family member 8A)
- Dnm1 (dynamin 1)
- Npff (neuropeptide FF-amide peptide precursor)
- Ntf4 (neurotrophin 4)
- Gdf11 (growth differentiation factor 11)
- Trdn (triadin)
- Il20 (interleukin 20)
- Asz1 (ankyrin repeat, SAM and basic leucine zipper domain containing 1)
- Wnt2 (Wnt family member 2)
- Dnm2 (dynamin 2)
- Ntf3 (neurotrophin 3)
- Wnt7b (Wnt family member 7B)
- Shank3 (SH3 and multiple ankyrin repeat domains 3)
- Map3k7 (mitogen activated protein kinase kinase kinase 7)
- Tnfsf18 (TNF superfamily member 18)
- Agrp (agouti related neuropeptide)
- Wnt10b (Wnt family member 10B)
- Lama2 (laminin subunit alpha 2)
- Tnfsf10 (TNF superfamily member 10)
- Itprid1 (ITPR interacting domain containing 1)
- Lama5 (laminin subunit alpha 5)
- Wnt4 (Wnt family member 4)
- Lama1 (laminin subunit alpha 1)
- Lama3 (laminin subunit alpha 3)
- Wnt3 (Wnt family member 3)
- Itprid2 (ITPR interacting domain containing 2)
- Bdnf (brain-derived neurotrophic factor)
- Wnt8b (Wnt family member 8B)
- Cd22 (CD22 molecule)
- Pspn (persephin)

Genes annotated directly: enables, IBA (49):
AC093995.2, Angptl2, Bex1, Bex2, Bex3, Blk, Btn1a1, Btnl10, Btnl12, Btnl4, Btnl9, Cask, Egfl7, Egfl8, ENSRNOG00000063827, ENSRNOG00000067562, Fcna, Fcnb, Fgr, Frk, H2-m10.6l, Hck, Hgf, Icoslg, Ilk,
Lck, LOC102553980, Mog, Nxph4, Pdzk1, Pik3ap1, Pik3ip1, Pla2g2c, Ptk6, Rspo4, RT1-A, RT1-M1-5, RT1-M2, RT1-M6-2, Sct, Skint1, Skint10, Skint8, Srms, Tenm1, Tenm3, Vwde, Wif1, Yes1

Genes annotated directly: enables, IBA; ISO (11):
- Btnl2 (butyrophilin-like 2)
- Cd276 (Cd276 molecule)
- Cnpy3
- Gusb (glucuronidase, beta)
- Nherf1 (NHERF family PDZ scaffold protein 1)
- Nherf2 (NHERF family PDZ scaffold protein 2)
- Nxph1 (neurexophilin 1)
- Nxph3 (neurexophilin 3)
- Plg (plasminogen)
- RT1-A2 (RT1 class Ia, locus A2)
- Vtcn1 (V-set domain containing T cell activation inhibitor 1)

Genes annotated directly: enables, ISS; ISO (5):
Park7 Pick1 Pdpn Dpp4 Tgfb2

Shown not to apply (1):
- Lgi1 : enables, ISO

GO term: signaling receptor binding
Binding to one or more specific sites on a receptor molecule, a macromolecule that undergoes combination with a hormone, neurotransmitter, drug or intracellular messenger to initiate a change in cell function.
Identifier: GO:0005102
Parent terms: is a protein binding
Child terms with annotated genes: G protein-coupled receptor binding (314); Notch binding (24); patched binding (7); receptor tyrosine kinase-like orphan receptor binding (1); Toll binding (1); scavenger receptor binding (4); cytokine receptor binding (290); insulin receptor binding (27); insulin-like growth factor receptor binding (15); ErbB-2 class receptor binding (3); integrin binding (138); sulfonylurea receptor binding (3); aryl hydrocarbon receptor binding (9); benzodiazepine receptor binding (3); semaphorin receptor binding (23); receptor tyrosine kinase binding (86); acetylcholine receptor binding (19); receptor serine/threonine kinase binding (30); apolipoprotein receptor binding (7); immunoglobulin receptor binding (18); glutamate receptor binding (81); Toll-like receptor binding (14); neuropilin binding (16); RIG-I binding (4); neurexin family protein binding (15); MHC protein binding (29); T cell receptor binding (14); CD4 receptor binding (9); CD8 receptor binding (5); peroxisome proliferator activated receptor binding (21); ErbB-3 class receptor binding (6); natural killer cell lectin-like receptor binding (14); ephrin receptor binding (32); Roundabout binding (9); RAGE receptor binding (10); GABA receptor binding (18); hormone receptor binding (32); lipoprotein particle receptor binding (30); growth factor receptor binding (146); receptor-receptor interaction (5); neuroligin family protein binding (5); transferrin receptor binding (12); leptin receptor binding (4); ErbB-4 class receptor binding (2); netrin receptor binding (6)
